Set: Dopamine (HMDB00073)
Species: Homo sapiens
Database: Enrichr library HMDB Metabolites
Set type: enzymes and proteins linked to a metabolite
Resource: http://www.hmdb.ca/downloads

Genes (17):
COMT AOC2 CALY CADPS2 MAOA AOC1 MAOB SLC6A3 CADPS AOC3 DRD2 DRD1 DRD4 DRD3 DDC DRD5 DBH
